negative regulation of vasoconstriction
Homo sapiens, miEAA, miRPathDB GO Biological process mature

microRNAs (2):
hsa-miR-21-5p hsa-miR-93-3p
